Back Pain
Rattus norvegicus, Rat Genome Database disease ontology annotations

Acute or chronic pain located in the posterior regions of the THORAX; LUMBOSACRAL REGION; or the adjacent regions.

Identifier: DOID:9007923
Synonyms: Back Ache; Backache; Back Pain without Radiation; Back Pain with Radiation; Vertebrogenic Pain Syndrome
Parent terms: is a Pain
Child terms with annotated genes: Low Back Pain (5)
Evidence codes: IDA direct assay; ISO sequence orthology

Genes annotated directly (15):
- Atp13a2 (ATPase cation transporting 13A2): ISO from ClinVar
- Slc20a2 (solute carrier family 20 member 2): ISO from ClinVar PMID:23334463
- Abca4 (ATP binding cassette subfamily A member 4): ISO from ClinVar PMID:11017087
- Adcy5 (adenylate cyclase 5): ISO from ClinVar PMID:11310626
- Scn2a (sodium voltage-gated channel alpha subunit 2): ISO from ClinVar PMID:25741868
- Syne1 (spectrin repeat containing nuclear envelope protein 1): ISO from ClinVar PMID:26467025
- Stag1 (STAG1 cohesin complex component): ISO from ClinVar
- Gja1 (gap junction protein, alpha 1): ISO from ClinVar PMID:11146276
- G6pd (glucose-6-phosphate dehydrogenase): ISO from ClinVar PMID:10772881
- Plat (plasminogen activator, tissue type): ISO from CTD PMID:12227717
- Htr2a (5-hydroxytryptamine receptor 2A): IDA PMID:17268262
- Col11a1 (collagen type XI alpha 1 chain): ISO from ClinVar PMID:28492532
- Mybpc3 (myosin binding protein C3): ISO from ClinVar PMID:17576681
- Cftr (CF transmembrane conductance regulator): ISO from ClinVar PMID:12955726
- Alpl (alkaline phosphatase, biomineralization associated): ISO from ClinVar PMID:11745997

Further genes annotated to more specific terms (3):
- Sparc (secreted protein acidic and cysteine rich)
- Trpv4 (transient receptor potential cation channel, subfamily V, member 4)
- Flna (filamin A)
